Organism: Homo sapiens
Source: Enrichr library DisGeNET
Set type: genes associated with a disease
Resource: https://www.disgenet.org

Genes (50):
AGXT, APOA1, APRT, ASPG, B2M, CD2AP, CFH, CFHR5, CLDN16, CLDN19, COL4A1, COL4A3, COL4A4, CTLA4, DNASE1L3, F7, FGA, GLA, GRHPR, HBB, HLA-DPB1, HMOX1, HOGA1, HPRT1, IL10,
IL16, IL1R1, IL1RN, IL7, ITGA6, ITGB4, LMX1B, LYZ, MMACHC, MYH9, MYO1E, NOTCH2, NUP93, PLAU, POMC, PRTN3, PTPN22, SERPINF2, SLC37A4, SLITRK6, TREX1, TSC1, TSC2, UMPS, YAP1

Gene set: Hematuria
